# MARK2 (microtubule affinity regulating kinase 2)

Organism: Homo sapiens
Source: PTMsigDB
Category: kinase substrate sites from in vitro kinase-to-phosphosite screens

Substrates and sites (139):
- MCM2 (minichromosome maintenance complex component 2): S170
- CAMSAP2 (calmodulin regulated spectrin associated protein family member 2): S437
- PLEKHA5 (pleckstrin homology domain containing A5): S302
- CCDC88A (coiled-coil and HOOK domain protein 88A): S1702
- CCT3 (chaperonin containing TCP1 subunit 3): S214; S420
- GOLGB1 (golgin B1): S1493
- RPRD1A (regulation of nuclear pre-mRNA domain containing 1A): S249
- RACGAP1 (Rac GTPase activating protein 1): S257
- SRSF5 (serine and arginine rich splicing factor 5): S153
- HNRNPH1 (heterogeneous nuclear ribonucleoprotein H1): S23; S161
- ACTN1 (actinin alpha 1): S744
- PTGES3 (prostaglandin E synthase 3): S85
- MEMO1 (mediator of cell motility 1): S91
- ANKRD17 (ankyrin repeat domain 17): S243
- KIF1B (kinesin family member 1B): S1011
- LSM14B (LSM family member 14B): S165
- SART1 (spliceosome associated factor 1, recruiter of U4/U6.U5 tri-snRNP): S378
- PDIA4 (protein disulfide isomerase family A member 4): S470
- KDM1A (lysine demethylase 1A): S126
- PPP2R5D (protein phosphatase 2 regulatory subunit B'delta): S566
- PLPBP (pyridoxal phosphate binding protein): S244
- PRRC2A (proline rich coiled-coil 2A): S458
- KIF13A (kinesin family member 13A): S1650
- OSBP (oxysterol binding protein): S385; S386
- RABEP1 (rabaptin, RAB GTPase binding effector protein 1): S407
- CCDC6 (coiled-coil domain containing 6): S325
- SEC13 (SEC13 homolog, nuclear pore and COPII component): S184
- DOCK7 (dedicator of cytokinesis 7): S1398
- PEA15 (proliferation and apoptosis adaptor protein 15): S116
- NT5C3A (5'-nucleotidase, cytosolic IIIA): S227
- PDCD4 (programmed cell death 4): S46
- CLASP1 (cytoplasmic linker associated protein 1): S1129; S545
- HSP90B1 (heat shock protein 90 beta family member 1): S447
- DIP2B (DIP2 acetate--CoA ligase B (putative)): S203
- APC (APC regulator of Wnt signaling pathway): S1760
- IQGAP1 (IQ motif containing GTPase activating protein 1): S482
- CCT8 (chaperonin containing TCP1 subunit 8): S361
- TCF20 (transcription factor 20): S1187
- GFPT1 (glutamine--fructose-6-phosphate transaminase 1): S243
- EBNA1BP2 (EBNA1 binding protein 2): S264
- CAT (catalase): S515; S517
- NUCLEOLIN (nucleolin multifunctional protein): S356
- MTA2 (metastasis associated 1 family member 2): S54
- RALGAPA1 (Ral GTPase activating protein catalytic subunit alpha 1): S843
- SNX2 (sorting nexin 2): S119
- CLIP1 (CAP-Gly domain containing linker protein 1): S195
- RBMX (RNA binding motif protein X-linked): S317
- AK1 (adenylate kinase 1): S38
- DDX54 (DEAD-box helicase 54): S644
- EPRS1 (glutamyl-prolyl-tRNA synthetase 1): S747
- SNU13 (small nuclear ribonucleoprotein 13): S122
- ATXN3 (ataxin 3): S260
- PPFIBP1 (PPFIB scaffold protein 1): S483
- TBC1D25 (TBC1 domain family member 25): S506
- ARAF (A-Raf proto-oncogene, serine/threonine kinase): S157
- FAM169A (family with sequence similarity 169 member A): S527
- YWHAE (tyrosine 3-monooxygenase/tryptophan 5-monooxygenase activation protein epsilon): S233; S117
- TRAP1 (TNF receptor associated protein 1): S308
- TBC1D5 (TBC1 domain family member 5): S541
- PEX5 (peroxisomal biogenesis factor 5): S167
- CNPY2 (canopy FGF signaling regulator 2): S74; S178
- MCM6 (minichromosome maintenance complex component 6): S13
- FLNA (filamin A): S2144; S2150
- NKRF (NFKB repressing factor): S618
- GOLGA3 (golgin A3): S476
- RASAL2 (RAS protein activator like 2): S803
- GAL (galanin and GMAP prepropeptide): S117
- SPTAN1 (spectrin alpha, non-erythrocytic 1): S1530; S1211
- CAPRIN1 (cell cycle associated protein 1): S115; S120
- BMP2K (BMP2 inducible kinase): S1032
- BAG2 (BAG cochaperone 2): S31
- PPFIA1 (PPFI scaffold protein A1): S668
- PRKAR2A (protein kinase cAMP-dependent type II regulatory subunit alpha): S373
- TUBB (tubulin beta class I): S40
- CTNNA1 (catenin alpha 1): S668
- MAP4K4 (mitogen-activated protein kinase kinase kinase kinase 4): S881
- RPS27A (ribosomal protein S27a): S57
- MARK2 (microtubule affinity regulating kinase 2): S517; S422; S483; S585; S590; S376; S388; S10; S558; S561; S679; S535; S537
- CPS1 (carbamoyl-phosphate synthase 1): S537
- CAPN1 (calpain 1): S474
- KSR1 (kinase suppressor of ras 1): S269
- STRN (striatin): S215
- PPP1R12A (protein phosphatase 1 regulatory subunit 12A): S445
- SRPRB (SRP receptor subunit beta): S257
- M0QZM1: S165
- RAB11FIP1 (RAB11 family interacting protein 1): S500
- HNRNPC (heterogeneous nuclear ribonucleoprotein C): S107
- LGALS3BP (galectin 3 binding protein): S444
- RNF20 (ring finger protein 20): S42
- HNRNPF (heterogeneous nuclear ribonucleoprotein F): S187
- SND1 (staphylococcal nuclease and tudor domain containing 1): S785
- NXF1 (nuclear RNA export factor 1): S223
- LTA4H (leukotriene A4 hydrolase): S216
- PLEC (plectin): S21
- CDC42EP1 (CDC42 effector protein 1): S343
- TNPO1 (transportin 1): S331
- NUFIP2 (nuclear FMR1 interacting protein 2): S655
- RELCH (RAB11 binding and LisH domain, coiled-coil and HEAT repeat containing): S180
- ALYREF (Aly/REF export factor): S8
- CAND1 (cullin associated and neddylation dissociated 1): S1051
- MSN (moesin): S468
- RPL13 (ribosomal protein L13): S106
- RBM14 (RNA binding motif protein 14): S520
- HELZ (helicase with zinc finger): S1738
- ACTB (actin beta): S232
- SLK (STE20 like kinase): S340; S341
- USP8 (ubiquitin specific peptidase 8): S718
- VIM (vimentin): S438
- KRT18 (keratin 18): S401
- EDC4 (enhancer of mRNA decapping 4): S967
- HSPB1 (heat shock protein family B (small) member 1): S176
- RPL19 (ribosomal protein L19): S13
- EEA1 (early endosome antigen 1): S356
- MYH9 (myosin heavy chain 9): S1943
- FASN (fatty acid synthase): S265
- ZC3HAV1 (zinc finger CCCH-type containing, antiviral 1): S492; S494
- NDRG3 (NDRG family member 3): S244
- PEBP1 (phosphatidylethanolamine binding protein 1): S54
- ZRANB2 (zinc finger RANBP2-type containing 2): S181
- LMNA (lamin A/C): S295
- BID (BH3 interacting domain death agonist): S124
- C1QBP (complement C1q binding protein): S213
- ARHGEF2 (Rho/Rac guanine nucleotide exchange factor 2): S147; S683
- ATP5F1A (ATP synthase F1 subunit alpha): S176
- CLASP2 (cytoplasmic linker associated protein 2): S327
- GALNT2 (polypeptide N-acetylgalactosaminyltransferase 2): S536
- DIS3 (DIS3 exosome endoribonuclease and 3'-5' exoribonuclease): S633
- CLTC (clathrin heavy chain): S1462
- MTHFD1 (methylenetetrahydrofolate dehydrogenase, cyclohydrolase and formyltetrahydrofolate synthetase 1): S318
- MYPN (myopalladin): S198
- CTNND1 (catenin delta 1): S230
- UBAP2L (ubiquitin associated protein 2 like): S349; S353
- CCT2 (chaperonin containing TCP1 subunit 2): S470
- SUPT5H (SPT5 homolog, DSIF elongation factor subunit): S800
- GPS1 (G protein pathway suppressor 1): S470; S479
- LMO7 (LIM domain 7): S1176
- PSME3IP1 (proteasome activator subunit 3 interacting protein 1): S17
- HNRNPA2B1 (heterogeneous nuclear ribonucleoprotein A2/B1): S199; S324
- MCMBP (minichromosome maintenance complex binding protein): S193
